Organism: Homo sapiens
Source: Enrichr library Orphanet Augmented 2021
Set type: genes associated with a disease
Resource: http://www.orphadata.org/

Genes (101):
ADAM9, ADCY6, AHNAK2, AMOTL2, ANTXR1, ARHGAP29, ARHGEF28, ARSJ, ASAP2, ASPH, CALU, CAP2, CAV2, CAVIN1, CCN1, CCND1, CDC42BPA, CHST3, CLDN12, COL12A1, CRIM1, CTNND1, CTTN, CTTNBP2NL, DCBLD2,
DDAH1, DOCK1, DST, EGFR, ENAH, EPHA2, EPS8, ERRFI1, FAM114A1, FAT1, FERMT2, FKBP9, GNAI1, GNG12, GPX8, ITGAV, ITGB1, ITGB5, KIRREL1, KITLG, LAMB1, LAMB2, LAMC1, LGR4, LIMCH1,
LRP11, LURAP1L, MCFD2, MET, MID1, MYO10, MYO1B, NCKAP1, NTN4, OSMR, P4HA2, PALLD, PALS1, PARVA, PCYOX1, PLOD2, PLS3, PLSCR4, PON2, PPFIBP1, PPIC, PRRG1, PSD3, PTGR1, PTPN14,
PTPN21, RAI14, RAPH1, RASAL2, RASSF8, RBFOX2, RCN1, RND3, S100A16, SCARA3, SCARB2, SEMA3C, SEPTIN10, SH3BP4, SH3D19, SNX7, SRPX2, TANC1, TEAD1, TJP1, TM4SF1, UACA, UGGT2, WWTR1, YAP1,
ZNF112

Set: Facial dysmorphism-lens dislocation-anterior segment abnormalities-spontaneous filtering blebs syndrome ORPHA:412022
